sterol metabolic process
Schizosaccharomyces pombe, Gene Ontology annotations

The chemical reactions and pathways involving sterols, steroids with one or more hydroxyl groups and a hydrocarbon side-chain in the molecule.

Identifier: GO:0016125
Synonyms: sterol metabolism
Parent terms: is a steroid metabolic process
Child terms with annotated genes: ergosterol metabolic process (32); sterol biosynthetic process (26)
Aspect: biological process
Evidence codes: IBA biological aspect of ancestor; IC inferred by curator; IEA electronic annotation; ISM sequence model

Genes annotated directly (6):
- erg1 (squalene monooxygenase Erg1): involved in, IEA
- SPOM_SPAC9.08C (steroid reductase): involved in, ISM
- SPOM_SPBC14C8.15 (triglyceride lipase-cholesterol esterase): involved in, IBA
- SPOM_SPBC16A3.12C (triglyceride lipase-cholesterol esterase): involved in, IBA
- SPOM_SPCC1672.09 (triglyceride lipase-cholesterol esterase): involved in, IBA
- SPOM_SPCC594.04C (steroid oxidoreductase superfamily protein): involved in, IC

Further genes annotated to more specific terms (28):
- erg6 (sterol 24-C-methyltransferase Erg6)
- erg11 (sterol 14-demethylase)
- erg9 (squalene synthase Erg9)
- erg7 (lanosterol synthase Erg7)
- say1 (sterol deacetylase Say1)
- erg4 (C-24(28) sterol reductase Erg4)
- are2 (acyl-coA-sterol acyltransferase Are2)
- erg12 (mevalonate kinase Erg12)
- erg5 (C-22 sterol desaturase Erg5)
- erg2 (C-8 sterol isomerase Erg2)
- cbr1 (cytochrome b5 reductase)
- erg25 (C-4 methylsterol oxidase)
- are1 (acyl-coA-sterol acyltransferase Are1)
- erg32 (C-5 sterol desaturase Erg32)
- ccr1 (NADPH--hemoprotein reductase)
- erg27 (3-keto sterol reductase)
- oca8 (cytochrome b5)
- erg24 (C-14 sterol reductase Erg24)
- cyb502 (cytochrome b5)
- dap1 (cytochrome P450 regulator Dap1)
- erg31 (C-5 sterol desaturase Erg31)
- erg26 (3 beta-hydroxysteroid dehydrogenase/delta 5-to-4-isomerase)
- erg8 (phosphomevalonate kinase)
- erg28 (Erg28 protein)
- ins1 (INSIG domain protein)
- erg10 (acetyl-CoA C-acetyltransferase Erg10)
- hmg1 (3-hydroxy-3-methylglutaryl-CoA reductase Hmg1)
- hcs1 (3-hydroxy-3-methylglutaryl-CoA synthase)
